# regulation of Golgi lumen acidification (GO:1905526)

Organism: Homo sapiens
Source: miEAA, GO Annotations indirect mature

microRNAs (60):
hsa-miR-1199-5p, hsa-miR-1227-3p, hsa-miR-1270, hsa-miR-1292-3p, hsa-miR-1537-5p, hsa-miR-192-3p, hsa-miR-196a-5p, hsa-miR-196b-5p, hsa-miR-24-3p, hsa-miR-3065-3p, hsa-miR-3134, hsa-miR-3180, hsa-miR-3180-3p, hsa-miR-3196, hsa-miR-335-5p, hsa-miR-3662, hsa-miR-3689d, hsa-miR-4252, hsa-miR-4284, hsa-miR-4293, hsa-miR-4435, hsa-miR-4438, hsa-miR-4480, hsa-miR-4534, hsa-miR-4537,
hsa-miR-455-3p, hsa-miR-455-5p, hsa-miR-4683, hsa-miR-4703-3p, hsa-miR-4718, hsa-miR-4793-3p, hsa-miR-4999-5p, hsa-miR-508-5p, hsa-miR-5186, hsa-miR-548m, hsa-miR-562, hsa-miR-5697, hsa-miR-596, hsa-miR-6134, hsa-miR-620, hsa-miR-6499-3p, hsa-miR-6512-3p, hsa-miR-661, hsa-miR-665, hsa-miR-6720-5p, hsa-miR-6751-3p, hsa-miR-6787-3p, hsa-miR-6807-5p, hsa-miR-6814-5p, hsa-miR-6816-5p,
hsa-miR-6830-5p, hsa-miR-6840-3p, hsa-miR-6849-3p, hsa-miR-6851-5p, hsa-miR-6880-5p, hsa-miR-7151-3p, hsa-miR-766-3p, hsa-miR-7703, hsa-miR-7977, hsa-miR-8082
